GO term: aminergic neurotransmitter loading into synaptic vesicle
Species: Rattus norvegicus
Database: Gene Ontology annotations
Description: The active transport of aminergic neurotransmitters into a synaptic vesicle. This import is fuelled by an electrochemical gradient across the vesicle membrane, established by the action proton pumps.
Identifier: GO:0015842
Parent terms: is a amine transport; is a neurotransmitter loading into synaptic vesicle
Aspect: biological process
Evidence codes: IBA biological aspect of ancestor; IDA direct assay; IMP mutant phenotype; TAS traceable author statement

Genes annotated directly (4):
- Ddc (dopa decarboxylase): involved in, IDA PMID:19903816
- Slc18a1 (solute carrier family 18 member A1): involved in, IBA
- Slc18a2 (solute carrier family 18 member A2): involved in, TAS PMID:1505023; IMP PMID:19903816; IBA
- Th (tyrosine hydroxylase): involved in, IDA PMID:19903816
